# CSRNP1 (cysteine and serine rich nuclear protein 1)

Organism: Homo sapiens
Source: ChEA3 tissue library, cervix
Content: genes co-expressed with the factor in samples of this tissue

Co-expressed genes (300):
AMOTL2 NUAK2 CDC42EP2 PSD MAP2K3 DUSP4 DUSP5 MCCD1 ARFRP1 MCL1 RP11-430C7.2 CABLES2 ZC3H12A TTC21A TGIF1 RP11-201O14.2 TP53TG5 LIF C16orf90 CAND2 PROZ PI4K2A FABP2 METRNL KRT8P29
ADAMTSL4 RP11-739N20.3 RP11-365D23.2 EGR1 KRABD2 SPATA32 CSNK1E SLC25A2 RP11-384A12.1 AC083855.5 RP11-295B17.6 FOXL1 KIFC3 RPS6KL1 CDHR5 RP13-672B3.5 RPL7P35 KATNB1 ABHD14A-ACY1 RP3-522J7.5 DUSP1 ITPRIP PRKCE HMGB3P5 MCF2L
CLEC18A RP11-434I12.5 KLF10 MPL CFAP141 GNAT1 FOXC2 ITIH1 RP11-1167A19.6 RP11-117N2.2 RP11-559N14.6 COLEC11 RPL15P4 BEST4 MRPL32P1 DENND2B RTEL1-TNFRSF6B RP11-713C19.1 TMEM120B INF2 PCID2 GSTO2 PATL2 CSRP1 HNRNPA3P9
TMEM190 LEKR1 ANKLE2 RP11-59H1.1 AKR1B1P6 GGCX VHLL QRFP RNF225 AK3P5 RP11-849F2.7 METTL25B CRB2 HLA-V ALG1L13P TEX13C GP1BA EFCAB8 SAMD11P1 TRIM11 KARS1P2 RPSAP71 SLC10A1 OR10B1P TTLL9
RP4-597N16.1 TEX101 DRC9 CNTN2 KLB RP5-930J4.5 PKLR ESRRG PRR13P4 PRAG1 GARIN5B SACK1E RP11-313H3.1 RP11-397P13.6 NDUFB8P2 FZR1 B3GAT3P1 RBPJL DNM1P38 AC020550.7 NUP210L SLC9A3P3 SSR4P1 RP11-158M2.6 MARK2P17
MED28P1 SNAPC5 RP11-681L4.2 CFAP74 XXBAC-BPG16N22.5 ANKLE1 AHCYP7 COL23A1 MATN4 MROH2A CAPN12 CELA2A ODF4 RP11-681L4.1 MGAT4C KLHL25 RP4-607J2.1 CMIP AC019206.1 IER2 SKI TRPS1 RPTOR SLA2 OR11M1P
CTB-10G5.1 H4C8 SOWAHD RP11-745A24.1 ZSWIM4 LSMEM2 RP11-179H18.8 TMBIM7P ONECUT1 AMPD1 CRIPTOP2 CPA1 RP11-744K17.8 RPS23P5 SSX7 RP11-59D5__B.3 COX6CP11 DLEC1P1 RPL39P5 RPS20P31 FAM181B RPL29P14 RP11-270F18.2 ARHGEF16 FAM86B3P
FCF1P6 SFRP5 CELA2B DIPK1A BNIPL ABCG8 AP000648.6 AL590762.7 RP11-534P19.1 SLC6A13 ABHD17AP3 CACNG5 RBBP8NL CDC27P1 AC073072.6 AC064853.3 AC092066.6 MAMSTR ITGB1BP2 OPALIN RP11-134G8.2 OR7E23P CYCSP2 PLEKHG6 CTC-571O20.1
AC064836.3 PHOX2A RP4-791K14.2 RP11-184C23.4 SLC25A20P1 SMNDC1 AL590762.6 GNG7 TUBB1 PRAMENP VN1R2 UBE2V2P4 WDR95P RP11-618M23.1 ST6GALNAC2 TPRKBP1 AC005477.1 MYRF ACTBP14 CTC-311G1.1 RP11-294J22.5 PGBD5 AC073551.1 BCAR3 FFAR1
SYS1 KIF17 AC133644.3 BICD1P1 GPBAR1 ANKRD20A19P GNAI2P2 TNP2 SEBOX CDKN2AIP KLF3P2 ARC RTEL1 RAPSN FNDC7 ATP2B2 IFNA7 ATG12P2 RP11-472E5.3 CENATAC FMNL1 NDUFB4P8 ACE3P RP11-465K4.4 RP11-548K12.1
RP11-779O18.2 ZNF408 GS1-124K5.9 CMKLR2 SAP30BP RP11-408I18.9 TRARG1 BTBD18 RSPH6A SLC23A1 SLC25A39P2 AP001425.14 RPL31P52 SLC9A5 FHL2 CPN2 NFKBIE AEN RP11-255B23.1 RBM4 NPM1P46 OR11H4 RP11-22C8.1 FCAMR MOCS3
RP11-294L11.1 FABP5P5 LDLRAD4 RP11-180P8.4 CTD-2267D19.7 RP1-168P16.3 RP11-79P5.10 RP11-486O13.5 MKI67P1 B3GALT4 THEMIS3P BCL3 RP11-712L6.8 RP11-462D18.2 ARFGAP2 SPATA31G1 KLHL35 RP11-40B20.1 METTL15P1 PHOX2B SCN3B AC004980.7 BEST1 ZC2HC1B EPHX3
